Organism: Mus musculus
Source: miEAA, miRTarBase mature

microRNAs (6):
- mmu-miR-3473d
- mmu-miR-149-5p
- mmu-miR-224-5p
- mmu-miR-674-5p
- mmu-miR-3065-5p
- mmu-miR-125b-2-3p

microRNA set: Ddx3x
